# interleukin-5 receptor complex

Organism: Homo sapiens
Source: Gene Ontology annotations
Aspect: cellular component
Evidence codes: IEA electronic annotation; ISS sequence or structural similarity; NAS non-traceable author statement

A protein complex that binds interleukin-3; comprises an alpha and a beta subunit. The alpha chain is specific to the interleukin-5 receptor, whereas the beta chain is shared with the receptors for granulocyte-macrophage colony-stimulating factor and interleukin-3.

Genes annotated directly (7):
- SDCBP (syndecan binding protein): part of, IEA; ISS PMID:11498591
- TYK2 (tyrosine kinase 2): part of, NAS PMID:1495999
- CSF2RB (colony stimulating factor 2 receptor subunit beta): part of, NAS PMID:1495999
- JAK1 (Janus kinase 1): part of, NAS PMID:1495999
- IL5 (interleukin 5): part of, NAS PMID:1495999
- IL5RA (interleukin 5 receptor subunit alpha): part of, NAS PMID:1495999
- JAK2 (Janus kinase 2): part of, NAS PMID:1495999

Identifier: GO:0005895
Synonyms: IL-5 receptor complex
Parent terms: is a plasma membrane signaling receptor complex
